# renal fibrosis

Organism: Saccharomyces cerevisiae S288C
Source: Alliance of Genome Resources disease annotations
Evidence codes: IEA electronic annotation

A kidney disease that is characterized by progressive detrimental connective tissue deposition of the kidney parenchyma leading to deterioration of renal function.

Associated genes (6):
- AIM14 (putative metalloreductase): marker via orthology, IEA based on CYBB (Hsa), Cybb (Rno)
- FRE8 (putative ferric-chelate reductase): marker via orthology, IEA based on CYBB (Hsa), Cybb (Rno)
- KSS1 (mitogen-activated serine/threonine-protein kinase KSS1): implicated via orthology, IEA based on Mapk1 (Rno) | marker via orthology, IEA based on Mapk1 (Rno)
- ERV1 (flavin-linked sulfhydryl oxidase): implicated via orthology, IEA based on GFER (Hsa)
- FUS3 (mitogen-activated serine/threonine-protein kinase FUS3): implicated via orthology, IEA based on Mapk1 (Rno) | marker via orthology, IEA based on Mapk1 (Rno)
- FRE5 (putative ferric-chelate reductase): marker via orthology, IEA based on CYBB (Hsa), Cybb (Rno)

Further genes annotated to more specific terms (10):
ARP3, CMP2, CNA1, CSC1, MYO3, MYO5, NFI1, SEC6, SIZ1, SST2

Identifier: DOID:0050855
Synonyms: kidney fibrosis
Parent terms: is a kidney disease; is a Fibrosis
Child terms with annotated genes: glomerulosclerosis (10)
